Organism: Homo sapiens
Source: Human Phenotype Ontology gene annotations
Further genes annotated only to more specific terms: 841

Genes with this phenotype in their diseases (70):
- POLR1D (RNA polymerase I and III subunit D): Treacher-Collins syndrome (ORPHA:861, occasional)
- LONP1 (lon peptidase 1, mitochondrial): CODAS syndrome (ORPHA:1458, very frequent)
- DNAJC30 (DnaJ heat shock protein family (Hsp40) member C30): Williams syndrome (ORPHA:904, frequent)
- EIF4H (eukaryotic translation initiation factor 4H): Williams syndrome (ORPHA:904, frequent)
- TBL2 (transducin beta like 2): Williams syndrome (ORPHA:904, frequent)
- NRAS (NRAS proto-oncogene, GTPase): linear nevus sebaceous syndrome (OMIM:163200)
- FAT4 (FAT atypical cadherin 4): Hennekam syndrome (ORPHA:2136, very frequent)
- ZEB2 (zinc finger E-box binding homeobox 2): Mowat-Wilson syndrome due to monosomy 2q22 (ORPHA:261537, occasional); Mowat-Wilson syndrome due to a ZEB2 point mutation (ORPHA:261552, occasional)
- DHCR7 (7-dehydrocholesterol reductase): Smith-Lemli-Opitz syndrome (ORPHA:818, very frequent)
- WNT10B (Wnt family member 10B): Oligodontia (ORPHA:99798, occasional)
- ADAMTS3 (ADAM metallopeptidase with thrombospondin type 1 motif 3): Hennekam syndrome (ORPHA:2136, very frequent)
- CDH3 (cadherin 3): EEM syndrome (ORPHA:1897, very frequent)
- TCIRG1 (T cell immune regulator 1, ATPase H+ transporting V0 subunit a3): Intermediate osteopetrosis (ORPHA:210110, very rare)
- BAZ1B (bromodomain adjacent to zinc finger domain 1B): Williams syndrome (ORPHA:904, frequent)
- HRAS (HRas proto-oncogene, GTPase): linear nevus sebaceous syndrome (OMIM:163200)
- LIMK1 (LIM domain kinase 1): Williams syndrome (ORPHA:904, frequent)
- EDA (ectodysplasin A): Oligodontia (ORPHA:99798, occasional)
- CKAP2L (cytoskeleton associated protein 2L): Filippi syndrome (OMIM:272440)
- GTF2IRD2 (GTF2I repeat domain containing 2): Williams syndrome (ORPHA:904, frequent)
- GTF2I (general transcription factor IIi): Williams syndrome (ORPHA:904, frequent)
- GTF2IRD1 (GTF2I repeat domain containing 1): Williams syndrome (ORPHA:904, frequent)
- TGFA (transforming growth factor alpha): Oligodontia (ORPHA:99798, occasional)
- RAI1 (retinoic acid induced 1): 17p11.2 microduplication syndrome (ORPHA:1713, occasional)
- ANTXR2 (ANTXR cell adhesion molecule 2): Infantile systemic hyalinosis (ORPHA:2176, very frequent)
- SUMO1 (small ubiquitin like modifier 1): Oligodontia (ORPHA:99798, occasional)
- FKBP6 (FKBP prolyl isomerase family member 6 (inactive)): Williams syndrome (ORPHA:904, frequent)
- CSTB (cystatin B): Autosomal recessive hypohidrotic ectodermal dysplasia (ORPHA:248, frequent)
- TP63 (tumor protein p63): ADULT syndrome (ORPHA:978, frequent)
- ADAMTS10 (ADAM metallopeptidase with thrombospondin type 1 motif 10): Weill-Marchesani syndrome 1 (OMIM:277600)
- KRAS (KRas proto-oncogene, GTPase): linear nevus sebaceous syndrome (OMIM:163200)
- CLCN7 (Cl-/H+ antiporter 7): Intermediate osteopetrosis (ORPHA:210110, very rare)
- KMT2D (lysine methyltransferase 2D): Kabuki syndrome (ORPHA:2322, frequent)
- BUD23 (BUD23 rRNA methyltransferase and ribosome maturation factor): Williams syndrome (ORPHA:904, frequent)
- ELN (elastin): Williams syndrome (ORPHA:904, frequent)
- RNU12 (RNA, U12 small nuclear): Craniosynostosis-anal anomalies-porokeratosis syndrome (ORPHA:85199, very frequent)
- POLR1C (RNA polymerase I and III subunit C): Treacher-Collins syndrome (ORPHA:861, occasional)
- TCOF1 (treacle ribosome biogenesis factor 1): Treacher-Collins syndrome (ORPHA:861, occasional)
- FBN1 (fibrillin 1): Weill-Marchesani syndrome 2, dominant (OMIM:608328)
- CLIP2 (CAP-Gly domain containing linker protein 2): Williams syndrome (ORPHA:904, frequent)
- IRF6 (interferon regulatory factor 6): Oligodontia (ORPHA:99798, occasional)
- GREM2 (gremlin 2, DAN family BMP antagonist): Oligodontia (ORPHA:99798, occasional)
- PLEKHM1 (pleckstrin homology and RUN domain containing M1): Intermediate osteopetrosis (ORPHA:210110, very rare)
- TRAF6 (TNF receptor associated factor 6): Autosomal dominant hypohidrotic ectodermal dysplasia (ORPHA:1810, very frequent)
- KDM6A (lysine demethylase 6A): Kabuki syndrome (ORPHA:2322, frequent)
- RFC2 (replication factor C subunit 2): Williams syndrome (ORPHA:904, frequent)
- MSX1 (msh homeobox 1): Oligodontia (ORPHA:99798, occasional); Hypodontia-dysplasia of nails syndrome (ORPHA:2228, very frequent)
- KRT14 (keratin 14): Naegeli-Franceschetti-Jadassohn syndrome (ORPHA:69087, frequent)
- PIGL (phosphatidylinositol glycan anchor biosynthesis class L): CHIME syndrome (ORPHA:3474, very frequent)
- CCBE1 (collagen and calcium binding EGF domains 1): Hennekam syndrome (ORPHA:2136, very frequent)
- NECTIN1 (nectin cell adhesion molecule 1): Cleft lip/palate-ectodermal dysplasia syndrome (ORPHA:3253, frequent)
- EDAR (ectodysplasin A receptor): Autosomal recessive hypohidrotic ectodermal dysplasia (ORPHA:248, frequent); Autosomal dominant hypohidrotic ectodermal dysplasia (ORPHA:1810, very frequent)
- VPS37D (VPS37D subunit of ESCRT-I): Williams syndrome (ORPHA:904, frequent)
- IKBKG (inhibitor of nuclear factor kappa B kinase regulatory subunit gamma): Incontinentia pigmenti (ORPHA:464, frequent)
- PKP1 (plakophilin 1): Ectodermal dysplasia-skin fragility syndrome (ORPHA:158668, occasional)
- FGFR1 (fibroblast growth factor receptor 1): Oligodontia (ORPHA:99798, occasional)
- NAA10 (N-alpha-acetyltransferase 10, NatA catalytic subunit): Microphthalmia, Lenz type (ORPHA:568, frequent)
- WNT10A (Wnt family member 10A): Autosomal recessive hypohidrotic ectodermal dysplasia (ORPHA:248, frequent); Oligodontia (ORPHA:99798, occasional)
- RPS6KA3 (ribosomal protein S6 kinase A3): Coffin-Lowry syndrome (ORPHA:192, very frequent)
- LRP6 (LDL receptor related protein 6): Oligodontia (ORPHA:99798, occasional); Autosomal dominant hypohidrotic ectodermal dysplasia (ORPHA:1810, very frequent)
- NCF1 (neutrophil cytosolic factor 1): Williams syndrome (ORPHA:904, frequent)
- EDARADD (EDAR associated via death domain): Autosomal recessive hypohidrotic ectodermal dysplasia (ORPHA:248, frequent); Oligodontia (ORPHA:99798, occasional); Autosomal dominant hypohidrotic ectodermal dysplasia (ORPHA:1810, very frequent)
- SH3BP2 (SH3 domain binding protein 2): Cherubism (ORPHA:184, frequent)
- KDF1 (keratinocyte differentiation factor 1): Autosomal dominant hypohidrotic ectodermal dysplasia (ORPHA:1810, very frequent)
- SATB1 (SATB homeobox 1): KOHLSCHUTTER-TONZ SYNDROME-LIKE (OMIM:619229)
- METTL27 (methyltransferase like 27): Williams syndrome (ORPHA:904, frequent)
- PAX9 (paired box 9): Oligodontia (ORPHA:99798, occasional)
- TMEM270 (transmembrane protein 270): Williams syndrome (ORPHA:904, frequent)
- BCOR (BCL6 corepressor): Microphthalmia, Lenz type (ORPHA:568, frequent)
- POLR1B (RNA polymerase I subunit B): Treacher-Collins syndrome (ORPHA:861, occasional)
- STX1A (syntaxin 1A): Williams syndrome (ORPHA:904, frequent)

Genes in whose patients this phenotype was looked for and not seen (7):
- AAGAB (alpha and gamma adaptin binding protein): palmoplantar keratoderma, punctate type 1A (OMIM:148600, 0/3)
- ADAM17 (ADAM metallopeptidase domain 17): hypotrichosis 16 (OMIM:621490, 0/7)
- CDH3 : congenital hypotrichosis with juvenile macular dystrophy (OMIM:601553, 0/1)
- KRT71 (keratin 71): hypotrichosis 13 (OMIM:615896, 0/3)
- MIR140 (microRNA 140): spondyloepiphyseal dysplasia, nishimura type (OMIM:618618, 0/3)
- TRPM4 (transient receptor potential cation channel subfamily M member 4): erythrokeratodermia variabilis et progressiva 6 (OMIM:618531, 0/18)
- ZNF141 (zinc finger protein 141): polydactyly, postaxial, type A6 (OMIM:615226, 0/4)

Phenotype: Abnormal dental morphology
An abnormality of the morphology of the tooth.
Identifier: HP:0006482
Synonyms: Abnormality of dental morphology; Abnormality of dental shape; Abnormality of shape of tooth; Abnormally shaped teeth; Deformity of teeth; Dental deformity
Parent terms: is a Abnormality of the dentition; is a Abnormal oral morphology
Child terms with annotated genes: Microdontia (185); Tooth malposition (448); Conical tooth (59); Macrodontia (37); Abnormal primary tooth morphology (85); Abnormal number of teeth (429); Abnormal dental root morphology (62); Abnormality of dental structure (360); Abnormal incisor morphology (115); Abnormal molar morphology (58); Abnormal canine tooth morphology (17); Abnormal premolar morphology (16); Double tooth (5); Fragile teeth (2); Irregular dentition (6); Excessive dental attrition (1)
